Organism: Pseudomonas aeruginosa PAO1
Source: Gene Ontology annotations
Aspect: molecular function
Evidence codes: IEA electronic annotation

Genes annotated directly (1):
- PA2795: enables, IEA

GO term: tRNA-dihydrouridine20 synthase activity
Catalysis of the reaction: a 5,6-dihydrouracil20 in tRNA + NAD(P) = H+ + a uracil20 in tRNA + NAD(P)H.
Identifier: GO:0102264
Parent terms: is a tRNA dihydrouridine synthase activity
